Organism: Homo sapiens
Source: Enrichr library Jensen COMPARTMENTS
Set type: proteins located in a subcellular compartment
Resource: http://compartments.jensenlab.org/

Genes (11):
- CEP112 (centrosomal protein 112)
- GABRA2 (gamma-aminobutyric acid type A receptor subunit alpha2)
- GAD2 (glutamate decarboxylase 2)
- GLRA1 (glycine receptor alpha 1)
- IGSF9 (immunoglobulin superfamily member 9)
- IGSF9B (immunoglobulin superfamily member 9B)
- IQSEC3 (IQ motif and Sec7 domain ArfGEF 3)
- NLGN2 (neuroligin 2)
- NPTN (neuroplastin)
- SLC32A1 (solute carrier family 32 member 1)
- SYT11 (synaptotagmin 11)

Gene list: Inhibitory synapse
